posterior uveitis
Danio rerio, Alliance of Genome Resources disease annotations

Inflammation of the choroid as well as the retina and vitreous body. Some form of visual disturbance is usually present. The most important characteristics of posterior uveitis are vitreous opacities, choroiditis, and chorioretinitis.

Identifier: DOID:12574
Parent terms: is a panuveitis
Child terms with annotated genes: choroiditis (21); White Dot Syndromes (8)
Evidence codes: IEA electronic annotation

Associated genes (7):
- ccl35.1 (chemokine (C-C motif) ligand 35, duplicate 1): marker via orthology, IEA based on Ccl5 (Rno)
- ccl35.2 (chemokine (C-C motif) ligand 35, duplicate 2): marker via orthology, IEA based on Ccl5 (Rno)
- ccr11.1 (chemokine (C-C motif) receptor 11.1): implicated via orthology, IEA based on CCR2 (Hsa), CCR5 (Hsa)
- ccr2 (C-C motif chemokine receptor 2): implicated via orthology, IEA based on CCR2 (Hsa), CCR5 (Hsa)
- cfh (complement factor H): implicated via orthology, IEA based on CFH (Hsa)
- cfhl1 (complement factor H like 1): implicated via orthology, IEA based on CFH (Hsa)
- cfhl2 (complement factor H like 2): implicated via orthology, IEA based on CFH (Hsa)

Further genes annotated to more specific terms (18):
bfb cfb cfbl col2a1a col2a1b cxcl8a cxcl8b.1 cxcl8b.3 il10 il6 mhc1uba mhc1uma mhc1zba mhc1zca mhc1zda mhc1zea mhc1zfa mhc1zja
